Organism: Rattus norvegicus
Source: Gene Ontology annotations
Aspect: biological process
Evidence codes: IDA direct assay; IEA electronic annotation; ISO sequence orthology; ISS sequence or structural similarity

Genes annotated directly (5):
- Wrn (WRN RecQ like helicase): involved in, IEA; ISO
- Blm (BLM RecQ like helicase): involved in, IEA; ISO
- Hmgb1 (high mobility group box 1): acts upstream of or within, IDA PMID:10962007
- Hnrnpa2b1 (heterogeneous nuclear ribonucleoprotein A2/B1): involved in, IDA (part of positive regulation of telomere maintenance via telomere lengthening) PMID:23184978
- Mterf1 (mitochondrial transcription termination factor 1): involved in, ISS; ISO

Genes annotated directly: involved in, ISS (4):
- Hmgb3 (high mobility group box 3)
- LOC134483981 (high mobility group protein B1-like)
- Hmgb1l2 (high mobility group box 1 like 2)
- LOC134485624 (high mobility group protein B1-like)

GO term: DNA geometric change
The process in which a transformation is induced in the geometry of a DNA double helix, resulting in a change in twist, writhe, or both, but with no change in linking number. Includes the unwinding of double-stranded DNA by helicases.
Identifier: GO:0032392
Parent terms: is a DNA conformation change
